# positive regulation of cellular component organization

Organism: Danio rerio
Source: Gene Ontology annotations
Aspect: biological process
Evidence codes: IEA electronic annotation

Any process that activates or increases the frequency, rate or extent of a process involved in the formation, arrangement of constituent parts, or disassembly of cell structures, including the plasma membrane and any external encapsulating structures such as the cell wall and cell envelope.

Genes annotated directly (2):
- hip1rb (huntingtin interacting protein 1 related b): involved in, IEA
- hip1ra (huntingtin interacting protein 1 related a): involved in, IEA

Further genes annotated to more specific terms (180):
nes, stil, plxnc1, syt2a, zgc:66447, pan3, fhod1, tppp3, chodl, tyrobp, pfn1, slain2, limk1b, l1cama, cisha, yme1l1a, asap1a, nek7, mapk8b, ephb3a, slitrk1, syt2b, slitrk2, palm1a, add1,
cntf, baiap2a, si:zfos-741a10.3, synpo2a, anapc5, rapgef1b, mul3, ppm1f, nsmfb, lnpka, cdc42ep4b, colgalt1b, cracd, ier3ip1, hip1, rbm24a, snx30, jmjd4, zgc:109889, clstn3, si:ch211-176g13.8, shtn1, plxnb3, slitrk5b, thraa,
smcr8b, cnot1, arhgef10la, synpo2b, rapgef1a, thrab, clstn2a, zdhhc1, selenow2b, arhgef10lb, arhgef10, obsl1b, atoh7, si:ch73-362m14.4, cdh2, cdc42ep1b, tppp2, anapc7, clstn2b, cdc42ep5, baiap2l1a, eps8l3b, mapk14b, ttn.1, btc,
bicd1a, spast, baiap2l1b, palm1b, clcf1, mief1, tmem216, zmynd10, elapor1, obscna, metrn, wasf2, fam162a, pfn2b, eps8l1b, nck1b, epgn, sass6, cemip2, synpo2lb, nrp1a, pacsin1b, bicd2b, clstn1, tenm4,
pacsin1a, mffa, wdr45, evla, vaspb, dscamb, wasf3a, eif5a2, ppp1r35, evlb, mapk14a, mllt11, mffb, ambra1a, syt1a, lnpkb, atm, stmp1, dab2, lats2, flot1a, ambra1b, pgam5, cfap77, syt11a,
srpx2, syt13, jupa, tnksb, slitrk6, mxra5a, syt9a, aurkb, micu1, syt7a, eps8l3a, mavs, lrrc4ba, rabl3, rab3gap1, tesk1b, pan2, tapt1a, plk4, plxnb1a, tesk1a, tapt1b, hspa8, gpc3, dock11,
twf2b, mief2, brk1, vegfaa, caprin2, syt3, c2cd5, vtg2, entr1, fhod3a, l1camb, fhod3b, tenm3, tncb, slx4, tgfa, slitrk4, abl2, mylka, lrrc4bb, syt5b, yme1l1b, ssbp1, baiap2l2b, syt11b,
slitrk3b, ripor2, cep120, clip1a, si:ch211-204c21.1

Identifier: GO:0051130
Synonyms: positive regulation of cell organisation; up regulation of cell organization; up-regulation of cell organization; upregulation of cell organization
Parent terms: is a positive regulation of cellular process; is a regulation of cellular component organization
Regulates: positively regulates cellular component organization
Child terms with annotated genes: positive regulation of organelle organization (97); positive regulation of protein-containing complex assembly (24); positive regulation of cell projection organization (50); positive regulation of protein-containing complex disassembly (6); positive regulation of endocytosis (8); positive regulation of syncytium formation by plasma membrane fusion (4); positive regulation of cell-substrate junction organization (2); positive regulation of synaptic vesicle membrane organization (8); positive regulation of cell junction assembly (18); positive regulation of supramolecular fiber organization (42); positive regulation of extracellular matrix organization (3); positive regulation of adherens junction organization (1); positive regulation of membrane tubulation (1); positive regulation of neuromuscular junction development (1); positive regulation of membrane invagination (1)
